Set: PMC9616830-42003 2022 4093 MOESM3 ESM.csv--Zhang2019 AXL SIGLEC6 Dendritic Cell AXL
Species: Homo sapiens
Database: Enrichr library Rummagene kinases
Study: PMC9616830
Set type: gene sets mined from supplementary tables of open-access papers
Resource: https://rummagene.com/

Genes (82):
ACP3, ADAM33, ALDH2, APEX1, ARHGAP18, ATF5, ATP2B4, AXL, BAIAP2, BHLHE40, BIN1, CCND3, CD22, CD300LB, CD300LG, CD33, CD5, CD72, CDH1, CDKN1A, CEP95, COQ7, CTSW, CX3CR1, CXCR2,
DAB2, DPYSL2, ENTPD7, GNAQ, GPR146, HIP1, IRF4, KLF12, KLF4, LAX1, LGMN, LTK, MECR, MED12L, MGLL, MRPS6, MYH11, MYO1E, NDRG1, NIBAN1, PIM2, PLAAT3, PLAC8, PPP1R14A, PTGDS,
RAD1, RBL1, RNASEL, RNF141, RUNX2, S100A10, SCN9A, SIGLEC1, SIGLEC24P, SIGLEC6, SIGLECL1, SLC20A1, SLC35H1, SLC41A2, SLC4A3, SNRNP25, SOX4, SP4, STX18, SUCLA2, SUSD1, TBC1D9, THBD, TNFSF12, TNFSF12-TNFSF13,
TNNI2, TSEN54, TXN, UPK3A, USF2, VASH1, ZEB1
